Organism: Saccharomyces cerevisiae S288C
Source: Alliance of Genome Resources disease annotations
Evidence codes: IEA electronic annotation

Associated genes (1):
- PLC1 (phosphatidylinositol phospholipase C): implicated via orthology, IEA based on PLCG2 (Hsa)

Disease: familial cold autoinflammatory syndrome 3
A familial cold autoinflammatory syndrome characterized by autosomal dominant inheritance of development of cutaneous urticaria, erythema and pruritus in response to cold exposure with. FCAS3 has material basis in heterozygous deletion within the PLCG2 gene on chromosome 16q.
Identifier: DOID:0090064
Synonyms: FACU; familial atypical cold urticaria; FCAS3; phospholipase C gamma 2-associated antibody deficiency and immune dysregulation; PLAID; PLCG2-associated antibody deficiency and immune dysregulation
Parent terms: is a autosomal dominant disease; is a familial cold autoinflammatory syndrome; is a urticaria
